Transcription factor: CSRNP3 (cysteine and serine rich nuclear protein 3)
Species: Homo sapiens
Database: ChEA3 tissue library, liver
Content: genes co-expressed with the factor in samples of this tissue

Co-expressed genes (300):
BMPR1A, BMP5, NAALAD2, SESN3, ISL1, CCND2, FAT3, ADGRL3, FRAS1, EEF1A1P5, FIGN, PCDH9, FREM2, LRP2, TRIM2, TMEM245, BLTP1, PPP1R9A, ZNF608, PGAP1, SEMA3D, FAT4, SLC35F5, MMP16, UTRN,
PCDH7, RP11-93M12.1, RP11-3L10.2, MEGF10, PCDHGB6, SOD2P1, ZSCAN23, TBCK, MIB1, ZNF776, USP34, PANK3, RPS4XP21, DYNC2H1, GDAP2, RP11-87O11.1, RP11-214N15.5, MTRNR2L13, PGAM1P9, ZNF84, MYCN, SOX11, MTRNR2L6, LRP1B, RP11-126D17.1,
RP11-147K6.2, PTPRD, ZNF711, AC108039.1, TET1, FRS2, EEF1A1P15, DST, RP11-538P18.1, RPS4XP17, ADGRL2, PTPN13, PCDH19, SEMA3A, NAP1L3, LNPEP, RP11-697N18.1, PRTG, TNKS, ZFHX4, RP6-29D12.3, EPHA4, SEPTIN7P8, RPS15AP9, ZNF254,
TGFB2, RP11-1070B7.3, GDF6, RPS23P7, RPL17P19, RPL7P5, CHD9, RPL36AP6, FAM169A, ERBIN, USP51, SP3, ZNF354C, ACVR2B, RPS8P6, CASD1, MTND4P1, BTF3L4P1, MEST, SLIT2, SPTBN1, DPP10, ZNF772, RP11-313E4.1, UNC5C,
MYO9A, RBMS1, ZBTB10, EPC2, AC099535.4, USP53, RPSAP28, SAR1AP1, FTH1P5, RP11-3L10.3, BAZ2B, CLCN5, FOXP2, KRT8P4, NBEA, ZNF730, RP11-272G22.2, TMEM232, TSPYL3, CDK6, DICER1, EEF1A1P10, RPL4P3, FREM1, PDE4D,
ZNF737, ARHGAP28, RP11-229A12.2, SLC26A2, MALRD1, ZNF704, PARD3B, RP11-28P17.3, RANBP17, KIDINS220, AC068137.13, TTN, DZIP3, ZNF738, RPL4P4, COX5BP1, ELAVL2, RP11-344H11.5, RP11-369G6.2, RPL30P14, COL21A1, GUCY1A2, WNT2B, POFUT3, PAICSP2,
BIRC6, CTNNB1, ARHGAP5, CTB-85P21.1, RP11-52I18.1, SYDE2, MAN2A1, FAM135A, ZNF124, ZNF625, TENM3, APPBP2, CAMK2D, SIKE1, PRDM5, HOXD12, CACHD1, EEF1A1P17, SNX13, TTC3, KLHL24, PUM1, TMEM184C, RP11-204K16.1, RBMS3,
ZFYVE16, ZNF660, PREPL, RP11-343B5.1, TRPM3, AC080125.1, FER, WDFY3, ALX1, RP11-777B9.5, EVX2, ROCK2, EDNRA, MAB21L1, MAML2, LIN28A, AC006445.6, AC009413.2, STXBP4, SOSTDC1, CEP85L, ZBTB41, ROR1, NBEAL1, TRPM6,
ANKRD50, EFNB2, VPS54, BBX, MGA, EPHA6, CERT1, N4BP2, ZNF418, RP11-508N12.3, EEF1A1P16, SPSB4, COL11A1, PCDHB2, SMAD4, ZC3H12C, CDC42EP3P1, EEF1A1P7, AC019097.7, AC092013.1, RHOBTB3, TAS2R9, DMXL1, RP1-154J13.3, ATF7IP,
BRWD1, SNX30, CEP350, RBM20, SHPRH, THSD7B, MKRN5P, COPG2, SNX6P1, FAT2, PCDHA10, RPSAP31, MEIS2, RP3-425C14.7, MTRNR2L4, VDAC1P3, PHACTR2, NFAT5, ZNF268, ZNF286A, SCAF8, ZNF510, RP11-153M7.1, NRP2, NPNT,
VPS35, AC079305.5, RPL17P25, DCLK3, BDP1, ZNF678, ZNF536, ZNF264, SH3D19, TBCAP2, FBXL17, STAG2, ZNF460, PTAR1, EEF1A1P12, ZDBF2, NCKAP1, ZNF100, DYRK1A, ZFX, NUCKS1, SPTLC3, TSGA10, PIK3C3, AC092573.2,
CTD-2538A21.1, PIKFYVE, ATAD2B, MAGI3, NSD1, FMNL2, LRRC19, RP11-305L7.5, PHF3, SIX6, RP11-759A9.2, OR13K1P, RP4-733B9.1, ANKRD17, RBM22P4, ZNF91, RP11-560G2.2, ANK2, IL6ST, ZNF426, ARFGEF1, RP11-420K10.1, UBN2, DNAJC13, RP11-846F4.10
